# synaptic target recognition

Organism: Macaca mulatta
Source: Gene Ontology annotations
Aspect: biological process
Evidence codes: IEA electronic annotation

The process in which a neuronal cell in a multicellular organism interprets signals produced by potential target cells, with which it may form synapses.

Genes annotated directly (2):
- YWHAZ (tyrosine 3-monooxygenase/tryptophan 5-monooxygenase activation protein zeta): involved in, IEA
- PLXND1 (plexin D1): involved in, IEA

Identifier: GO:0008039
Synonyms: neuronal targeting
Parent terms: is a neuron recognition
